Organism: Homo sapiens
Source: miEAA, miRPathDB GO Biological process mature

microRNAs (116):
hsa-let-7a-3p hsa-miR-1-5p hsa-miR-100-5p hsa-miR-103a-3p hsa-miR-106a-5p hsa-miR-106b-5p hsa-miR-10b-5p hsa-miR-1207-5p hsa-miR-124-3p hsa-miR-1249-5p hsa-miR-125a-5p hsa-miR-125b-5p hsa-miR-126-3p hsa-miR-130a-3p hsa-miR-130b-3p hsa-miR-135a-5p hsa-miR-138-5p hsa-miR-141-3p hsa-miR-145-5p hsa-miR-146a-5p hsa-miR-148a-3p hsa-miR-152-3p hsa-miR-155-3p hsa-miR-155-5p hsa-miR-15a-5p
hsa-miR-15b-5p hsa-miR-16-1-3p hsa-miR-16-5p hsa-miR-17-5p hsa-miR-181a-5p hsa-miR-181b-5p hsa-miR-182-5p hsa-miR-184 hsa-miR-185-5p hsa-miR-18a-5p hsa-miR-191-5p hsa-miR-193b-3p hsa-miR-195-5p hsa-miR-196b-5p hsa-miR-19a-3p hsa-miR-19b-3p hsa-miR-200a-3p hsa-miR-200b-3p hsa-miR-200c-3p hsa-miR-203a-5p hsa-miR-206 hsa-miR-20a-5p hsa-miR-20b-5p hsa-miR-21-5p hsa-miR-212-3p
hsa-miR-223-3p hsa-miR-23b-3p hsa-miR-25-3p hsa-miR-26a-5p hsa-miR-26b-5p hsa-miR-27a-3p hsa-miR-27a-5p hsa-miR-27b-3p hsa-miR-29a-3p hsa-miR-29c-3p hsa-miR-300 hsa-miR-301a-5p hsa-miR-301b-3p hsa-miR-3191-5p hsa-miR-32-5p hsa-miR-328-5p hsa-miR-34a-3p hsa-miR-34a-5p hsa-miR-34b-5p hsa-miR-34c-5p hsa-miR-3617-5p hsa-miR-363-3p hsa-miR-3659 hsa-miR-367-3p hsa-miR-376c-3p
hsa-miR-424-5p hsa-miR-4278 hsa-miR-429 hsa-miR-4428 hsa-miR-4447 hsa-miR-4472 hsa-miR-449a hsa-miR-451a hsa-miR-4716-3p hsa-miR-4763-3p hsa-miR-4782-5p hsa-miR-492 hsa-miR-494-3p hsa-miR-497-5p hsa-miR-503-5p hsa-miR-518c-3p hsa-miR-519a-3p hsa-miR-519c-3p hsa-miR-5681a hsa-miR-5706 hsa-miR-574-3p hsa-miR-615-3p hsa-miR-641 hsa-miR-646 hsa-miR-663a
hsa-miR-6789-5p hsa-miR-6797-5p hsa-miR-6838-5p hsa-miR-6885-5p hsa-miR-6887-5p hsa-miR-708-5p hsa-miR-7109-5p hsa-miR-9-5p hsa-miR-92a-3p hsa-miR-92b-3p hsa-miR-93-5p hsa-miR-935 hsa-miR-95-3p hsa-miR-96-5p hsa-miR-98-5p hsa-miR-99a-5p

microRNA set: regulation of G1/S transition of mitotic cell cycle
